# RORC (RAR related orphan receptor C)

Organism: Homo sapiens
Source: ChEA3, Enrichr query co-occurrence library
Content: the 300 genes that most often appear with the factor in gene lists submitted for enrichment analysis

Co-occurring genes (298):
PTP4A3, BHLHE40, CDKN1A, FOS, HMGCS2, VSIG2, CXCL10, TXNIP, TINAGL1, EGR1, FMO4, PDK4, HOOK2, GC, EPAS1, PCDHB16, ZBTB16, DLEC1, FADS1, DPP4, EGR2, RORA, LRIG1, NCOA3, FZR1,
CSTB, NR4A1, PER3, AURKB, PLPPR3, C3, DDR2, NUPR1, SELENBP1, RETREG1, SERPINB8, CELSR1, PPARGC1A, NFIL3, PXDN, TSC22D3, FOSL2, CLU, COQ8A, DDIT4, EPHX1, NR1D1, ALDH1A1, JUN, SOCS2,
ID2, USP2, PRXL2A, DUSP12, NDRG1, ERRFI1, BCL6, CTDSP2, PFKFB3, LCN2, GADD45G, CCND1, SGK1, ATF3, CA2, ATP1B1, BTG2, STAT1, TCEA3, POLR2D, ESR1, HPGD, ICAM1, S100A8, HOOK1,
PGAP3, FKBP5, PTGS2, EFNA1, LINGO4, FBXO32, SELENOP, MRTFA, ANK1, EPHX2, IRF1, S100A9, KRT18, TENT5C, PPARG, VDR, CD36, PPP1R1B, GPD1, CBX7, IL1R1, PRDM1, TOB1, IER3, PDPK1,
ACACB, MLF2, HECA, AHNAK, LGALS3, IRF8, NDRG2, TRIB1, GBP2, DHRS3, GDF15, CHEK2, IGFBP3, EGLN3, TPPP, NR4A2, DDC, SGK3, IGFBP5, KLF15, ABAT, PRNP, MAF, THBS1, ITM2C,
DGAT2, G0S2, CEBPB, LPL, GATA3, CCL2, GADD45B, PPARA, ID1, SOAT2, ABCB1, FANCA, NR3C2, TNC, MYC, MGLL, FOXO1, FMO5, CNTN1, CXXC1, MME, MYH7B, TNFSF10, SLC40A1, GLUL,
RGS2, IRS2, TNFAIP3, STAT3, PDK2, CCN2, GHR, RGS16, MAFB, PPP1R3C, GRB7, IFIT3, CXCL2, RHPN2, HMOX1, ADRB2, CD44, TGFBI, NGEF, PLAU, AKR1B1, OSER1, POLR1G, SMPD3, MAP3K8,
KLF4, INSIG1, SMAD3, PAEP, LPIN1, KIT, RSAD2, ALPL, MLXIPL, CEBPD, VEGFA, DNPEP, TGM2, PLEKHB1, SOX9, ERBB3, DUSP4, RHOU, HHAT, PTPN22, CMBL, CXCR4, GPX3, PTGER4, S100A10,
ACSL1, TIMP3, PRKCSH, ABCA1, NNMT, LOXL2, MGST1, THRSP, RCAN2, ALDOC, ELF3, PSMA7, GSTM1, GPRC5C, PHGDH, FGFR1, KRT8, SEMA4A, PKN1, CISH, TNS1, ZFP36L1, HOPX, PSMB8, ID3,
XDH, JUNB, SOCS3, ZFP36, MMP9, TGFBR3, CCL5, MACROD1, CFH, CGN, AGXT, FN1, NT5E, CD74, SMAD7, BCL3, CD9, S100A4, FBF1, KLF9, GADD45A, TEF, ALDH6A1, BACH2, COBL,
XBP1P1, MFSD2A, PTGDS, BLNK, IGFBP4, NFIA, CEBPA, LMO7, DUSP5, RASD1, LDHD, CD55, IQGAP2, FZD9, PDGFB, TUFT1, NAMPT, IRF7, SOX4, SLC39A8, LIF, ENPP5, COL1A1, REEP6, GSN,
IL1RN, CPA4, ATP8A1, PSMB9, HSPB1, SCIN, SBK1, WNT4, GABARAPL1, ANXA1, SERPINE1, LFNG, NPPC, ADM, SLC7A2, SLC37A4, MUC1, ANPEP, MAOB, LITAF, SLC4A4, FASN, SEC14L3
